cfa-miR-8793
Canis lupus familiaris, miRDB v6.0

Method: targets predicted by MirTarget, scored from 50 to 100; a score above 80 is most likely real

Predicted targets, score 80 to 90 (51):
MTCL2, NAV1, RUFY2, KLHL9, CD302, TTC33, ZNF711, BHMT, IL5, SEC22C, ITPRID2, TOPBP1, NUBP1, ADNP, GDA, IRF6, SEMA5A, UBL3, CHST14, C3H15orf40, SCAF11, ADAM22, FAM111B, LOC480476, C37H2orf69,
HMGB2, TRIM66, CCDC88A, TCF12, STAT4, LOC609365, SENP7, ARHGAP31, ZNF461, SRSF2, IGF1R, GTF3C4, CSMD3, PRKD3, KCNB1, SCD5, TM2D3, RAI14, FNDC1, MAFK, ZMYM3, MTPAP, IL7R, SV2C, ARHGAP26,
CPSF7

Predicted targets, score 90 to 100 (17):
ZNF652 BEX5 PPIG PCSK4 SMARCD1 ANKRD28 SEC16B MEF2C PPP1R13L HNRNPD ZFP91 MIER2 CAMSAP2 INPP5A SLC25A16 RAPGEF5 FCMR

Transcript models since retired from RefSeq, score 80 or more (137):
XM_003433916 XM_003638904 XM_005615551 XM_005616993 XM_005616994 XM_005616998 XM_005616999 XM_005617335 XM_005618124 XM_005620429 XM_005621273 XM_005622270 XM_005622271 XM_005622377 XM_005622378 XM_005623075 XM_005623705 XM_005624165 XM_005624269 XM_005624270 XM_005624991 XM_005625192 XM_005626866 XM_005627700 XM_005628465
XM_005628466 XM_005630334 XM_005630335 XM_005630339 XM_005635178 XM_005636951 XM_005637941 XM_005637942 XM_005637944 XM_005637947 XM_005637948 XM_005637949 XM_005637950 XM_005637951 XM_005637952 XM_005637953 XM_005638449 XM_005638450 XM_005638451 XM_005639231 XM_005639232 XM_005639422 XM_005639423 XM_005639424 XM_005639671
XM_005640290 XM_005640411 XM_005640466 XM_005640468 XM_005641464 XM_005641542 XM_014106270 XM_014106563 XM_014106564 XM_014106568 XM_014106642 XM_014106646 XM_014106957 XM_014108009 XM_014108914 XM_014108915 XM_014108916 XM_014108917 XM_014108918 XM_014109430 XM_014109432 XM_014109543 XM_014109897 XM_014110047 XM_014110324
XM_014110327 XM_014110785 XM_014110787 XM_014110828 XM_014110832 XM_014110835 XM_014110844 XM_014110849 XM_014110851 XM_014111330 XM_014111877 XM_014111878 XM_014111879 XM_014111880 XM_014111882 XM_014111883 XM_014111884 XM_014112350 XM_014112711 XM_014112783 XM_014112848 XM_014112849 XM_014115049 XM_014115659 XM_014115662
XM_014115664 XM_014116104 XM_014116226 XM_014116407 XM_014116408 XM_014116410 XM_014117535 XM_014117552 XM_014117553 XM_014118582 XM_014118583 XM_014118584 XM_014118585 XM_014118586 XM_014118587 XM_014118588 XM_014118596 XM_014119255 XM_014120419 XM_014120420 XM_014121703 XM_014121707 XM_014121712 XM_014121715 XM_014121721
XM_014122781 XM_014122784 XM_534828 XM_535225 XM_538505 XM_541303 XM_545003 XM_843488 XM_847571 XM_853866 XM_855575 XM_857278
